# muscle attachment

Organism: Canis lupus familiaris
Source: Gene Ontology annotations
Aspect: biological process
Evidence codes: IEA electronic annotation

The developmental process in which a skeletal muscle attaches to its target (such as bone or body wall).

Genes annotated directly (1):
- DAG1 (dystroglycan 1): involved in, IEA

Identifier: GO:0016203
Parent terms: is a multicellular organismal process; part of skeletal muscle organ development
